# rRNA processing

Organism: Caenorhabditis elegans
Source: Gene Ontology annotations
Aspect: biological process
Evidence codes: IBA biological aspect of ancestor; IEA electronic annotation; IGI genetic interaction; IMP mutant phenotype; ISS sequence or structural similarity

Any process involved in the conversion of a primary ribosomal RNA (rRNA) transcript into one or more mature rRNA molecules.

Genes annotated directly (5):
- nol-9 (Polynucleotide 5'-hydroxyl-kinase nol-9): involved in, ISS
- ddx-15 (Pre-mRNA-splicing factor ATP-dependent RNA helicase ddx-15;RNA helicase): involved in, ISS
- nol-6 (Nucleolar protein 6): involved in, IBA; ISS PMID:19763173
- pro-1 (Pre-rRNA-processing protein pro-1): involved in, IGI with lin-35 PMID:16876152; IGI with ncl-1 PMID:16876152; IMP PMID:16876152; IBA
- rbd-1 (RRM domain-containing protein): involved in, IMP PMID:14872060

Genes annotated directly: involved in, IBA (19):
byn-1, C16C10.8, C18A3.3, C27F2.4, C48B6.2, ddx-10, F10E7.5, F32D8.4, H20J04.4, nol-53, nsun-2, popl-4, popl-5, rps-27, rps-7, sup-46, T06E6.1, T26G10.1, ZC434.4

Genes annotated directly: involved in, IEA (30):
- Y44F5A.1 (WD repeat-containing protein 55)
- H06I04.3 (Putative rRNA methyltransferase;rRNA methyltransferase)
- K12H4.3 (Ribosome biogenesis protein BRX1 homolog)
- fib-1 (rRNA 2'-O-methyltransferase fibrillarin)
- utp-11 (putative U3 small nucleolar RNA-associated protein 11)
- drsh-1 (Ribonuclease 3)
- pwp-1 (WD_REPEATS_REGION domain-containing protein)
- mrpr-1 (ncRNA)
- C25G4.3 (Ribosome-binding factor A)
- nobh-1 (RNA-binding protein NOB1)
- Y17G7B.12 (RNA exonuclease 4)
- B0280.9 (U3 small nucleolar RNA-associated protein 18 homolog)
- Y54E10A.10 (Ribosome production factor 2 homolog)
- Y41C4A.9 (Digestive organ expansion factor homolog)
- pinn-4 (Peptidyl-prolyl cis-trans isomerase)
- F44G4.1 (Brix domain-containing protein F44G4.1)
- Y75B8A.7 (U3 small nucleolar ribonucleoprotein MPP10)
- F52C12.2 (18S rRNA aminocarboxypropyltransferase)
- E02H1.1 (putative dimethyladenosine transferase)
- T22H9.1 (rRNA biogenesis protein RRP36)
- dcr-1 (Death-promoting deoxyribonuclease)
- rrp-1 (Ribosomal RNA processing protein 1 homolog)
- lpd-6 (Brix domain-containing protein)
- tfbm-1 (Dimethyladenosine transferase 1, mitochondrial)
- Y32H12A.8 (WDR59/RTC1-like RING zinc finger domain-containing protein)
- Y6B3B.9 (C2H2-type domain-containing protein;TRAM domain-containing protein)
- Y53C12B.1 (U3 small nucleolar RNA-associated protein 13 C-terminal domain-containing protein)
- let-716 (rRNA biogenesis protein RRP5)
- bop-1 (Ribosome biogenesis protein BOP1 homolog)
- F53E10.6 (RRP15-like protein)

Genes annotated directly: involved in, IEA; IBA (5):
F58B3.4, utp-14, Y23H5B.5, Y45F10D.7, ZK795.3

Further genes annotated to more specific terms (88):
- aatf-1 (Protein BFR2)
- B0511.6 (ATP-dependent RNA helicase)
- C04H5.1 (Multifunctional methyltransferase subunit TRM112-like protein)
- C05C8.5 (Exonuclease domain-containing protein)
- C16A3.6 (Protein MAK16 homolog)
- C34E10.10 (rRNA-processing protein UTP23 homolog)
- crn-3 (Exosome complex component 10 homolog)
- crn-4 (3'-5' exonuclease crn-4)
- dcaf-13 (DDB1- and CUL4-associated factor 13)
- ddx-52 (putative ATP-dependent RNA helicase DDX52)
- dkc-1 (Putative H/ACA ribonucleoprotein complex subunit 4)
- eif-6 (Eukaryotic translation initiation factor 6)
- emg-1 (Ribosomal RNA small subunit methyltransferase nep-1)
- eri-1 (3'-5' exonuclease eri-1)
- exos-1 (Exosome complex component CSL4 homolog)
- exos-2 (Exosome complex component RRP4 homolog)
- exos-3 (Exosome complex component RRP40)
- exos-7 (Ribosomal RNA-processing protein 42)
- exos-8 (Ribosomal RNA-processing protein 43)
- exos-9 (Exosome complex component RRP45)
- F13H8.2 (Small-subunit processome Utp12 domain-containing protein)
- F29A7.6 (Protein F29A7.6)
- F30A10.9 (PIN domain-containing protein)
- F33A8.4 (CTCHY-type domain-containing protein)
- F45G2.9 (rRNA methyltransferase 2, mitochondrial)
- F54C9.9 (Protein KRI1 homolog)
- F55F8.3 (Periodic tryptophan protein 2 homolog)
- F57B10.8 (Activator of basal transcription 1)
- garr-1 (putative H/ACA ribonucleoprotein complex subunit 1-like protein)
- glh-4 (ATP-dependent RNA helicase glh-4)
- K05C4.5 (WD_REPEATS_REGION domain-containing protein)
- K07E8.7 (Pseudouridine synthase)
- lpd-2 (LiPid Depleted)
- lpd-7 (Pescadillo homolog)
- lsm-6 (U6 snRNA-associated Sm-like protein LSm6)
- M02B7.2 (Exonuclease domain-containing protein)
- metl-5 (rRNA N(6)-adenosine-methyltransferase metl-5)
- mtr-4 (mRNA transport homolog 4)
- nath-10 (RNA cytidine acetyltransferase)
- nol-10 (NUC153 domain-containing protein)
- nol-14 (Nucleolar protein 14)
- nola-3 (Putative H/ACA ribonucleoprotein complex subunit 3)
- nsun-1 (26S rRNA (cytosine-C(5))-methyltransferase nsun-1)
- nsun-5 (26S rRNA (cytosine-C(5))-methyltransferase nsun-5)
- popl-1 (Ribonucleases P/MRP protein subunit popl-1)
- pqe-1 (Putative RNA exonuclease pqe-1)
- R02D3.8 (Exonuclease domain-containing protein)
- rbm-34 (RRM domain-containing protein)
- rha-2 (Putative ATP-dependent RNA helicase rha-2)
- riok-1 (Serine/threonine-protein kinase RIO1)
- riok-2 (Serine/threonine-protein kinase RIO2)
- riok-3 (Serine/threonine-protein kinase RIO3)
- rpl-35 (Large ribosomal subunit protein uL29)
- rpl-37.1 (Ribosomal protein L37)
- rpl-37.2 (Large ribosomal subunit protein eL37)
- rpl-7 (Large ribosomal subunit protein uL30)
- rpl-7A (Large ribosomal subunit protein eL8)
- rps-13 (Small ribosomal subunit protein uS15)
- rps-16 (Small ribosomal subunit protein uS9)
- rps-19 (Small ribosomal subunit protein eS19)
- rps-21 (Small ribosomal subunit protein eS21)
- rps-28 (Small ribosomal subunit protein eS28)
- rrsr-1 (Ribosome biogenesis regulatory protein homolog)
- snu-13 (Small nuclear ribonucleoprotein associated homolog 13)
- snu-66 (SNU66/SART1 family protein)
- srfb-1 (Serum response factor-binding protein 1)
- T01B7.5 (Sas10 C-terminal domain-containing protein)
- T02H6.1 (WD_REPEATS_REGION domain-containing protein)
- T10B5.3 (Small-subunit processome Utp12 domain-containing protein;Utp12 domain-containing protein)
- T20B12.3 (nucleolar complex associated 4)
- tag-151 (Pre-rRNA-processing protein TSR1 homolog)
- toe-1 (HEAT repeat-containing protein 1 homolog)
- tsr-2 (Pre-rRNA-processing protein TSR2 homolog)
- utp-20 (DRIM domain-containing protein)
- W09C5.1 (Ribosome biogenesis protein NSA2 homolog)
- wdr-12 (Ribosome biogenesis protein WDR12 homolog)
- wdr-46 (WD repeat-containing protein 46)
- Y45F3A.9 (rRNA methyltransferase 1, mitochondrial)
- Y48A6B.3 (Putative H/ACA ribonucleoprotein complex subunit 2-like protein)
- Y51H7C.7 (Nuclear nucleic acid-binding protein C1D)
- Y54E5B.2 (WD_REPEATS_REGION domain-containing protein)
- Y56A3A.33 (Exonuclease domain-containing protein)
- Y61A9LA.10 (Bms1-type G domain-containing protein)
- Y94H6A.5 (ATP-dependent RNA helicase;RNA helicase)
- zhit-3 (Box C/D snoRNA protein 1)
- ZK1127.5 (putative RNA 3'-terminal phosphate cyclase-like protein)
- ZK512.2 (ATP-dependent RNA helicase;putative ATP-dependent RNA helicase DDX55 homolog)
- ZK792.5 (Nucleolar protein 9)

Identifier: GO:0006364
Parent terms: is a RNA processing; is a rRNA metabolic process; part of ribosome biogenesis
Child terms with annotated genes: rRNA modification (19); maturation of 5.8S rRNA (37); maturation of LSU-rRNA (26); endonucleolytic cleavage of tricistronic rRNA transcript (SSU-rRNA, 5.8S rRNA, LSU-rRNA) (21); maturation of 5S rRNA (1); rRNA 5'-end processing (5); maturation of SSU-rRNA (49); rRNA 3'-end processing (15)
